GO term: positive regulation of filopodium assembly
Species: Drosophila melanogaster
Database: Gene Ontology annotations
Description: Any process that activates or increases the frequency, rate or extent of the assembly of a filopodium, a thin, stiff protrusion extended by the leading edge of a motile cell such as a crawling fibroblast or amoeba, or an axonal growth cone.
Identifier: GO:0051491
Synonyms: positive regulation of filopodia biosynthesis; positive regulation of filopodia formation; positive regulation of filopodium formation; up regulation of filopodium formation; up-regulation of filopodium formation; upregulation of filopodium formation
Parent terms: is a regulation of filopodium assembly; is a positive regulation of plasma membrane bounded cell projection assembly
Regulates: positively regulates filopodium assembly
Aspect: biological process
Evidence codes: IBA biological aspect of ancestor; IDA direct assay; IEA electronic annotation; IGI genetic interaction; IMP mutant phenotype

Genes annotated directly (26):
- Arp3 (Actin-related protein 3): involved in, IMP PMID:21464901
- Mipp1 (Multiple inositol polyphosphate phosphatase 1): involved in, IMP PMID:26628373
- sif (still life): involved in, IMP PMID:20197404; IEA
- par-6 (par-6): involved in, IMP PMID:20197404
- shot (short stop): involved in, IGI with kra PMID:19571116; IMP PMID:19571116; IMP (part of dorsal closure) PMID:28062848
- Arpc1 (Actin-related protein 2/3 complex, subunit 1): involved in, IMP PMID:21464901
- kug (kugelei): involved in, IMP PMID:28292425
- Lar (Leukocyte-antigen-related-like): involved in, IMP PMID:28292425
- Rac1 (Rac1): involved in, IMP PMID:20197404
- ena (enabled): involved in, IMP PMID:17507404; IMP PMID:21464901; IMP PMID:30601697
- Flo2 (Flotillin 2): involved in, IDA PMID:24121526
- cpa (capping protein alpha): involved in, IDA PMID:24121526
- kra (krasavietz): involved in, IGI with shot PMID:19571116; IMP PMID:19571116
- DAAM (Dishevelled Associated Activator of Morphogenesis): involved in, IMP PMID:21464901
- SCAR (SCAR): involved in, IMP PMID:20197404; IDA PMID:24121526; IMP PMID:26903538
- Abi (Abelson interacting protein): involved in, IMP PMID:26903538
- HSPC300 (Haematopoietic stem/progenitor cell protein 300): involved in, IMP PMID:20197404
- aPKC (atypical protein kinase C): involved in, IMP PMID:20197404
- kon (kon-tiki): involved in, IMP PMID:17488626
- Rab35 (Rab35): involved in, IMP PMID:20065041
- pico (pico): involved in, IDA PMID:24121526
- chic (chickadee): involved in, IMP PMID:21464901
- hep (hemipterous): involved in, IMP PMID:12447392
- CG15456 (uncharacterized protein): involved in, IBA
- Cyfip (Cytoplasmic FMR1 interacting protein): involved in, IMP PMID:26903538
- Cdc42 (Cell division cycle 42): involved in, IMP PMID:12034756; IMP PMID:20197404
